# KON

Organism: Homo sapiens
Source: Enrichr library DepMap CRISPR GeneDependency CellLines 2023
Set type: genes whose CRISPR knockout reduces the fitness of a cancer cell line
Resource: https://depmap.org/

Genes (514):
TEFM, NDUFB4, ICE2, HEXIM1, ADSS2, PHF23, ATXN7L3, QRSL1, AIFM1, HNRNPF, STAMBP, VPS29, PTDSS1, DRAP1, DOLK, EXT1, PDCD5, SLC2A1, GRAP, AARS2, NPEPPS, KRTAP4-3, EXTL2, LARS2, RTRAF,
AKTIP, USP17L13, VPS54, MRPL23, SLC35B2, C1QBP, STARD7, MRPL12, EMC1, DICER1, UAP1, HNRNPA2B1, SLC25A1, MRPL28, ARL8B, TLN1, WDR36, PSMG1, PRAMEF18, ATXN10, SPTSSA, KCTD10, PMVK, CCNT1, CCDC137,
ABRAXAS1, BRCA1, SPRING1, TWF1, PRDM10, RBM18, SUCLG1, VEZT, SNAI2, DPY30, TECR, MRPS27, MPI, NFE2L2, SLC44A3, ADAT3, FASN, MON2, YPEL1, PMM2, LARP7, OGA, PCDH10, CCNB1IP1, AGAP9,
COX11, ZFX, CCS, ANKRD49, METTL1, PHF12, CYB561D1, LCE2C, C2orf68, RAB7A, TUBE1, C9orf78, MYBL2, PLEC, KGD4, LAMTOR4, PIGH, ASH2L, RTTN, XYLT2, CIAO2A, PDCD6IP, CEPT1, HNRNPA1, KDM8,
SETD2, THOC6, UBA5, TIMM50, TRMT6, TRAF2, UBR5, SDHB, TEAD1, WAC, MRPS28, LIN7C, TADA2A, MED19, CA5A, MIX23, RAB35, NFRKB, INTS14, TM2D2, GLRX5, PBRM1, SLC25A19, TSEN34, TENT4B,
EGFR, AP1B1, INHBE, GLRX, ITGB1, BARD1, CIP2A, SLFNL1, ANKRD52, RPL21, COASY, BRI3, ZFP36L1, C1D, CDK10, NKAPD1, SMG1, WDR73, RPL15, ALG8, PTCD1, SCG5, ALG6, NSMCE1, CEP135,
GLMN, INTS4, MRPL16, G6PD, MCMBP, NSUN4, DPM3, HSF1, DNAJB11, ARF1, BTAF1, USE1, TIMM17A, ASCC3, TRIR, RBM10, TFAP4, ISCA1, UCHL5, MPDU1, KATNB1, CXCL2, TNPO1, GART, TLCD1,
RPS10, SAP130, CLCC1, GCSH, RMI2, ZFC3H1, TPRKB, UBB, WDR4, GNPNAT1, FPGS, NFU1, SMARCD1, DAXX, ZRANB2, CTAGE9, NME2, CDK6, OR4C46, STX4, NCKAP1, CDK5RAP3, CUL2, ENO1, RBSN,
RFK, CENPP, ZFAND5, CWF19L1, NAMPT, UXS1, SMARCA4, PYURF, MRPS18B, SNRPD3, DDX1, SSBP3, TOX4, ORC3, UTP14A, SLC31A1, EIF1AY, ICMT, ARID2, DPM1, RNASEK, ATIC, RRAGC, RPL36A, WARS2,
SMURF2, BRD7, VPS8, IGF1R, SHC1, SMS, FOXK1, FOSL1, GANAB, GMNN, CHD8, NR2C2AP, CIMAP3, RRN3, NSMCE4A, ODR4, POLR2M, CCND3, IST1, AASDHPPT, TIMM8A, UGP2, PTPN20, UBE3D, DNAJB6,
RASA4, ARHGAP11A, PIGY, COG7, ASNS, SETDB1, TSLIG3B, HAO2, HSBP1, PNKP, CTDNEP1, MRPS17, VPS26A, MRPS6, HSPA14, PPIH, CFAP57, KNTC1, C18ORF21, MRPL22, CXADR, FANCM, UBA6, MED7, OST4,
NDUFA6, COIL, UMPS, GPATCH1, CASC3, RPL7L1, RPP25L, CNEP1R1, NPM1, PGLS, IRF2BP2, PPP6C, XRCC1, LSM12, PALB2, NDUFB1, CAD, RPL13A, TKT, ADAT2, WDR70, HAPLN2, PGM3, NFATC2IP, INTS13,
UFL1, GFM1, EXT2, LRRC37B, PIK3R4, YWHAZ, MPHOSPH8, CACYBP, MTHFD1, MED24, ARPP19, PAK2, EIF3L, SPRR1B, RAD51B, REV3L, FCHO2, PDCL3, ALDH18A1, MED10, CEP97, HAPSTR1, EEF1A1, DHX35, MRPS35,
MRE11, KRT8, HEMK2, KRTAP21-1, CYB5B, HSD17B12, ZNF511, MRPL19, PFAS, GOLGA8M, MRPS9, SEPHS2, SAMD4B, SREK1, P3H1, MTRF1L, GPX8, TMEM165, MRPL50, DCPS, MRPS7, IMPDH2, CENPO, AMY2A, EIF2AK4,
CNOT9, POLR1G, ITPA, SNRPA, DNLZ, BRAT1, PINX1, SLC35A2, GOLGA8N, ALG10B, ACACA, SPAG9, HSP90AB1, SPNS1, CTC1, LGALS9, RPL6, MRPL58, RARS2, ATP5PF, RNF40, COX4I1, SSR2, FCGR1A, TACC3,
XRCC2, MMGT1, PKN2, SMPD4, RPL23A, OR4D9, H2AC8, UFC1, RRP36, PPP6R3, METTL17, WDR48, SHLD1, SLIRP, GPI, DLD, RNF168, PLA2G12A, KLF16, DHODH, CHKA, RAB6A, SLC25A38, RASL10A, ZNF143,
CD2BP2, GCN1, LIAS, OR4B1, MBTPS2, VPS36, FAAP100, PITRM1, GET1, UFM1, STT3A, WWTR1, UNC50, ARID4B, SHLD2, NXT1, SSBP1, BET1, MRPS25, XRCC4, VPS39, TGFBRAP1, MRPL46, TBL1XR1, SLC25A5,
GTF3C6, C1orf52, ALG5, ATP5PO, UBE2S, MRPL24, UBE2V1, RRAGA, INTS10, ZBTB12, RELA, DNAJA1, PNISR, STEEP1, SUZ12, PTAR1, PPM1J, EXTL3, OR4K1, LEMD3, POT1, ATP6V0E1, HSD17B10, POLR1D, TEDC2,
CEP152, DPPA5, STN1, CAND1, EARS2, PPA2, NACA2, UBR2, VMA21, HNRNPA1L2, NDUFA13, CCDC12, SUMO2, DLST, DERL1, ZNHIT1, EFR3A, RPL35A, TUBD1, NCOA4, MIMS1, CDIN1, HUS1, RSAD1, TBC1D28,
COA5, NRDC, CIRSR, TXNRD1, MSL1, GET4, RPS2, VPS45, SLC33A1, PIK3CA, GJA3, LCE1F, GOLGA6B, MRPL44, EIPR1, MRPS18C, TAF1D, CD276, CWC25, ARHGEF7, NASP, RGP1, VPS16, RPRD1B, PRKRIP1,
NUP35, SINHCAF, TEN1, LENG8, NSMCE2, RPIA, FRRS1, DIPK1A, CPAMD8, VPS52, RPSA, TMCO6, STXBP3, EAF1
